# ZNF681 (zinc finger protein 681)

Organism: Homo sapiens
Source: ChEA3 tissue library, upper GI
Content: genes co-expressed with the factor in samples of this tissue

Co-expressed genes (300):
SUPT20HL2, AC002366.3, EGFEM1P, AC005189.6, RPS4XP4, U40455.1, RP11-341D18.6, EEF1A1P30, RP11-385J1.3, PLK5, RPS15AP11, GABRB1, NOS3, SETP9, RP11-481A20.10, TNN, RPL15, RPL12P10, RPL7P19, AMPH, RPL7AP8, GPATCH11, RP11-386M24.4, RP11-567M21.3, RP11-57G10.1,
RPL31, CEMP1, SLC67A1-AS, ODR4, RP11-267M23.6, TMEM186, RFXAP, GLRB, JSRP1, LARP7, ZSCAN10, S1PR1, EVA1A, SPACA7, RPL21P3, NDST3, RARS2, AC131263.1, ZNF624, RPL18P13, TERF1P1, FKBP7, RPS3AP26, HNRNPA1P16, NPIPA3,
CCDC15, LINC01556, TKTL1, NPIPA2, ZNF821, RPL5P3, RP11-713H12.1, ZNF438, RCHY1, MBD5, FAM216A, RP11-169L17.3, C17orf58, ZNF602P, LPA, RBMS2, RP11-119H12.4, RAB6C-AS1, NAP1L2, HMGN1P15, SERPINA10, LZTS1, RPSAP70, TBX22, RP11-492M23.2,
RP11-1060J15.3, CRPPA, RP11-453N18.1, IL12RB1, SPIN2A, CD226, CNTN4, FST, ELP2, EEF1GP5, MTERF3, IFT25, PLEKHG2, MMS22L, SUGCT, GUSBP4, IGHVII-23-1, MTF2, SULT2A1, RP5-824H1.1, CTC-559E9.2, RP11-234B24.5, RP11-629B11.4, RPL32, RP11-390F4.2,
IDO2, SUMO1P4, PHB1P18, ZNF284, PPIAP14, WNK3, MPV17, CORT, PLXDC2, RP11-391L3.5, TCL1B, PARPBP, RP11-462L8.2, EEF1B2P8, OR6K1P, INTS4, RPL27A, PARP16, RP11-925D8.1, RASGEF1B, KLHL27, UPF3AP2, CNRIP1, GPR63, FAM161A,
DUSP11, CC2D2B, RNF135, HSPA7, ANKHD1-EIF4EBP3, RP11-77H9.1, MRRF, FAM9B, MTCYBP12, WRAP73, ZNF439, DPY19L2, WFDC1, NDUFAF2, WASHC2EP, SLC35E2A, RP11-312A15.3, ADAMTS12, RP11-433A19.2, ERI1, SYT2, AC027612.3, GRAMD2A, CEP164, CINP,
AD000091.3, ZNF766, RPL7AP28, UQCRHL, CFAP53P1, FHDC1, DNAH14, RANP4, SLC2A11, PCDH18, NPIPB7, RPL41, MBTPS2, RPS4XP10, ITK, CRTAC1, ZNF724, RPS27, MASP2, TMEM53, ZNF420, KCNAB3, NIT2, RPL13A, UIMC1,
GABPB2, ZNF623, GLRX, SDC2, SPMIP11, P2RY10, DYRK4, RAD9B, RBM39, PEX13, AC017079.4, RP11-874G11.1, RP11-157K17.5, PPIL4, RP11-347C12.1, PYHIN1, ZNF142, RPSAP13, TMEM38B, RPS11P6, RP11-64K12.1, RP11-40H20.5, RPL35A, PSMD10P2, PEBP4,
AMD1P4, FFAR4, LDLRAD4, SYCP3, UNC13C, RP11-849F2.10, MKS1, FAM169A, IZUMO1, STAG3L1, GATB, DAB1, IQCC, DDIAS, ADGRF5P1, STRC, ARHGAP42P5, CEP76, RNFT1, GPHRB, PIGX, TRIAP1, YWHAQP5, RP11-360O19.5, FTH1P15,
ZNF225, PDE9A, ZNF90, RPL31P63, AC007040.11, FAM124B, TBC1D25, ADGRL1, SPINK9, C12orf56, ARL4D, ZFYVE19, SLF1, RP13-130D24.1, RNF146, ZNF716, PHF10, AIRIM, ZSCAN20, VENTXP4, AC004019.10, RPS15A, SNRPE, RP11-1348G14.1, RPS19,
NOVA1, ZNF615, RPS25, WASHC1, CYP27C1, ZPBP2, ACAD10, FIBP, PABPC1P11, LPO, RP11-463D19.2, CTC-543D15.1, ZNF383, PTN, H2BC8, RTL8B, SPACA6, HPDL, RP11-382D8.5, RP11-793H13.10, PAFAH2, RPL37A, SLC29A4, ZYG11A, RPF2,
OR6M1, RP11-1012A1.4, ZNF654, LAMTOR4, RPL18A, LRRC49, ZNF529, POLB, RP11-231P20.2, ACAP2, DOC2A, ZHX1, GP1BB, AC093166.1, ALG11, ZNF300P1, RPS20, CTC-539A10.7, RPL4P5, LRRC57, RPL21P39, RBM48, MN1, CBX2, RPL7P38
